adrenal cortex disease
Xenopus laevis, Alliance of Genome Resources disease annotations

An adrenal gland disease that is located in the adrenal cortex.

Identifier: DOID:3952
Synonyms: adrenal cortex diseases
Parent terms: is a adrenal gland disease
Child terms with annotated genes: primary pigmented nodular adrenocortical disease (8); adrenal cortical hypofunction (7); adrenal gland hyperfunction (25); Adrenal Cortex Neoplasms (4)
Evidence codes: IEA electronic annotation

Associated genes (2):
- tp53.S (tumor protein p53 S homeolog): implicated via orthology, IEA based on TP53 (Hsa)
- tp53.L (tumor protein p53 L homeolog): implicated via orthology, IEA based on TP53 (Hsa)

Further genes annotated to more specific terms (38):
armc5.L avpr1b.S bsnd.L bsnd.S cacna1h.L cacna1h.S ciita.L ciita.S clcn2.L clcn2.S clcnkb.L clcnkb.S clec16a.L clec16a.S gnas.L gnas.S hsd11b2.L kcnj1.L kcnj1.S kcnj5.L kcnj5.S kdm1a.L kdm1a.S nr0b1.L nr0b1.S
nr3c1.L nr3c1.S pde11a.L pde11a.S pde8b.L pde8b.S prkaca.L prkaca.S prkar1a.L prkar1a.S ptpn22.L ren.S slc12a1.L
